# alpha-glucan catabolic process

Organism: Escherichia coli K-12
Source: Gene Ontology annotations
Aspect: biological process
Evidence codes: IDA direct assay; IEA electronic annotation; IMP mutant phenotype

The chemical reactions and pathways resulting in the breakdown of alpha-glucans.

Genes annotated directly (3):
- malZ (maltodextrin glucosidase): involved in, IDA PMID:1918057
- malP (maltodextrin phosphorylase): acts upstream of or within, IMP PMID:21421758; IDA PMID:4865311
- malS (alpha-amylase): acts upstream of or within, IMP PMID:3005273 | involved in, IEA

Identifier: GO:0030980
Synonyms: alpha-glucan breakdown; alpha-glucan catabolism; alpha-glucan degradation
Parent terms: is a glucan catabolic process; is a alpha-glucan metabolic process
